Organism: Homo sapiens
Source: GeneSigDB
Source paper: PMID 19530251, 19530251_suppinfo31

Genes (66):
ACAT2, ADAM12, ANKZF1, AQP3, ARHGAP22, ARHGEF17, B4GALT1, C6orf136, CALR, CCNI, CD82, CEP350, CMTM4, CNNM3, CPNE3, DARS1, DDX24, EEIG1, EFNB2, EGFR, ERCC5, ERRFI1, EXTL2, HELZ, HIVEP2,
HSP90B1, HSPA12A, IL1R2, JPH3, JPH4, KLK2, KRT5, LDHA, LIG3, LOXL3, MAPRE2, MRPS17, MTPN, NDRG1, NGDN, NUP50, NUP62, OSBPL8, PCDH1, PELI1, PI3, PPTC7, RBL2, REXO1, RPA2,
RTN1, S100A9, SDCCAG8, SEC14L1, SLC9D1, SPATA13, SPATA20, SPRR3, ST3GAL5, ST6GALNAC2, TACC1, TMEM181, TRMT10B, WAC, YIPF5, ZNF395

Signature: Breast_Rozenchan09_98genes
